microRNA set: C4orf33
Species: Homo sapiens
Database: miEAA, miRTarBase mature

microRNAs (5):
hsa-miR-1277-5p, hsa-miR-190a-3p, hsa-miR-5011-5p, hsa-miR-5197-3p, hsa-miR-6083
